Organism: Mus musculus
Source: Gene Ontology annotations
Aspect: biological process
Evidence codes: IBA biological aspect of ancestor; IDA direct assay; IEA electronic annotation; ISO sequence orthology; ISS sequence or structural similarity; NAS non-traceable author statement

Genes annotated directly (13):
- Cyc1 (cytochrome c-1): involved in, NAS PMID:28844695; IBA
- Cycs (cytochrome c, somatic): involved in, IBA
- Cyct (cytochrome c, testis): involved in, IBA
- mt-Cytb (cytochrome b, mitochondrial): involved in, NAS PMID:28844695; IBA
- Uqcc3 (ubiquinol-cytochrome c reductase complex assembly factor 3): involved in, ISS; IBA; IEA; ISO
- Uqcr10 (ubiquinol-cytochrome c reductase, complex III subunit X): involved in, NAS PMID:28844695; IEA; IBA
- Uqcr11 (ubiquinol-cytochrome c reductase, complex III subunit XI): involved in, NAS PMID:28844695; IEA
- Uqcrb (ubiquinol-cytochrome c reductase binding protein): involved in, NAS PMID:28844695; IEA; IBA
- Uqcrc1 (ubiquinol-cytochrome c reductase core protein 1): acts upstream of or within, IDA PMID:16782889 | involved in, NAS PMID:28844695
- Uqcrc2 (ubiquinol cytochrome c reductase core protein 2): involved in, NAS PMID:28844695
- Uqcrfs1 (ubiquinol-cytochrome c reductase, Rieske iron-sulfur polypeptide 1): involved in, IBA
- Uqcrh (ubiquinol-cytochrome c reductase hinge protein): involved in, NAS PMID:28844695; IEA; IBA
- Uqcrq (ubiquinol-cytochrome c reductase, complex III subunit VII): involved in, NAS PMID:28844695; IEA; IBA

Complexes and other annotated entities (1):
- Mitochondrial respiratory chain complex III: involved in, NAS PMID:28844695

GO term: mitochondrial electron transport, ubiquinol to cytochrome c
The transfer of electrons from ubiquinol to cytochrome c that occurs during oxidative phosphorylation, mediated by the multisubunit enzyme known as complex III.
Identifier: GO:0006122
Parent terms: is a aerobic electron transport chain; part of mitochondrial ATP synthesis coupled electron transport
